Organism: Homo sapiens
Source: DrugCentral

Targets (5):
- NOS2 (nitric oxide synthase 2): pIC50 4.85; enzyme
- KCNN4 (potassium calcium-activated channel subfamily N member 4): activator; pEC50 4; ion channel
- NOS3 (nitric oxide synthase 3): pIC50 5.06; enzyme
- NOS1 (nitric oxide synthase 1): pIC50 4.3; enzyme
- KCNMA1 (potassium calcium-activated channel subfamily M alpha 1): opener; mechanism of action; pEC50 4.523; ion channel

Compound: chlorzoxazone
